# artemisinin

Organism: Homo sapiens
Source: DSigDB
Evidence: text mining of abstracts

Genes named with it (40):
- SLC52A2 (solute carrier family 52 member 2): PMID 20945914, 24900603, 22252826, 24886881, 24886881, 22577882
- CYP2C8 (cytochrome P450 family 2 subfamily C member 8): PMID 24400699, 22594779, 22594779, 22594779, 22594779, 22679214
- MPO (myeloperoxidase): PMID 21138064, 24582254, 24757320, 23155202, 21710305
- ALB (albumin): PMID 23684544, 21426905, 21426905, 25102693, 24678609
- HBB (hemoglobin subunit beta): PMID 22624336, 23431146, 20826218, 21596024, 21976561, 22001944
- TAOK1 (TAO kinase 1): PMID 23583335, 24296733, 21165548, 19941148, 23429041
- CYCS (cytochrome c, somatic): PMID 23252279, 23138847, 22434375, 23661289, 22366652, 20663933
- MMP9 (matrix metallopeptidase 9): PMID 22729178, 22724024, 22724024, 21039753, 20678173, 20678173
- PPIG (peptidylprolyl isomerase G): PMID 24400699, 23391499, 24176340, 23467454, 24304352
- CDK4 (cyclin dependent kinase 4): PMID 20490800, 24105880, 21445878, 24296733, 24296733, 22185819
- CYP2B6 (cytochrome P450 family 2 subfamily B member 6): PMID 23121379, 24889062, 20428043, 21323388, 22104293, 23506555
- BCL2 (BCL2 apoptosis regulator): PMID 21827000, 24854841, 23252279, 24335512, 23138847, 24105880
- AGRP (agouti related neuropeptide): PMID 22330923, 20160056, 22470119, 24913167, 20800626, 21309636
- ABCA1 (ATP binding cassette subfamily A member 1): PMID 23212638, 23212638, 22227297, 23429041, 21336837, 20152819
- RNASEH2A (ribonuclease H2 subunit A): PMID 23212638, 23429041, 23429041, 20152819, 20152819
- SLC7A1 (solute carrier family 7 member 1): PMID 24367814, 23944067, 24757320, 22019553, 20957501, 20361947
- DECR1 (2,4-dienoyl-CoA reductase 1): PMID 21323388, 23898325, 22580600, 23506555, 23672015, 21994127
- DHFR (dihydrofolate reductase): PMID 24974584, 22898135, 22001304, 21734119, 21734119, 24391728
- TP53 (tumor protein p53): PMID 23252279, 24078446, 22053192, 21547369, 22342732
- FES (FES proto-oncogene, tyrosine kinase): PMID 22803354, 21446959, 22289476, 21151979, 24642483
- IL6 (interleukin 6): PMID 21106771, 21106771, 23236763, 20863781, 23744425, 22514713
- CASP3 (caspase 3): PMID 20681308, 24073581, 21729533, 23252279, 22434375, 24105880
- SMARCB1 (SWI/SNF related BAF chromatin remodeling complex subunit B1): PMID 23152766, 22747655, 21126328, 22554149, 24088525
- EPHB2 (EPH receptor B2): PMID 20224297, 23212638, 22227297, 19859713, 23429041, 23201011
- HLP (hyperkeratosis lenticularis perstans): PMID 24889062, 22252826, 22679214, 23229480, 24886881, 22577882
- LDHA (lactate dehydrogenase A): PMID 22226681, 23885642, 23327404, 22783147, 23134617, 22986092
- CASP8 (caspase 8): PMID 23138847, 22434375, 23661289, 21309636, 20663933, 24519064
- CASP9 (caspase 9): PMID 23138847, 23661289, 21309636, 20663933, 24519064, 23201011
- IL4 (interleukin 4): PMID 23454779, 20138670, 21820106, 20601187, 21541755, 22389703
- POR (cytochrome p450 oxidoreductase): PMID 23079824, 22803354, 21143725, 22378505, 22378505
- HSD17B6 (hydroxysteroid 17-beta dehydrogenase 6): PMID 23251523, 20486073, 22019553, 21323388, 22580600, 23672015
- SCD (stearoyl-CoA desaturase): PMID 23555629, 20461426, 23185077, 22354307, 23599312, 21599655
- UBL4A (ubiquitin like 4A): PMID 23152723, 21172735, 24301325, 23237606, 23898325, 23535703
- IL27 (interleukin 27): PMID 22122827, 24009768, 21484768, 21484768, 22834815, 21695271
- TNF (tumor necrosis factor): PMID 23236763, 21541755, 22514713, 21165548, 22724024, 19859713
- POTEM (POTE ankyrin domain family member M): PMID 20336009, 23768531, 20085495, 23923018, 21226795, 21329302
- CDT1 (chromatin licensing and DNA replication factor 1): PMID 23318648, 20421395, 20657645, 24265439, 21959972, 23939897
- ATP2A3 (ATPase sarcoplasmic/endoplasmic reticulum Ca2+ transporting 3): PMID 22877631, 21917172, 20638904, 20335987, 20195531
- CYGB (cytoglobin): PMID 21411308, 23453938, 23251523, 22289476, 24400699, 22019553
- ATP1B1 (ATPase Na+/K+ transporting subunit beta 1): PMID 20416397, 20638904, 23185077, 22898135, 21734119, 22487143
